Btg2 (BTG anti-proliferation factor 2)
Mus musculus, TFLink, small-scale evidence

Targets (2):
- Creb1 (cAMP responsive element binding protein 1): inferred by curator [TRRUST]; PMID 29087512, 23058912
- Atoh1 (atonal bHLH transcription factor 1): inferred by curator [TRRUST]; PMID 29087512, 15056715
